SNU-8
Homo sapiens, Enrichr library DepMap CRISPR GeneDependency CellLines 2023

Set type: genes whose CRISPR knockout reduces the fitness of a cancer cell line
Resource: https://depmap.org/

Genes (598):
ZC3H13, SLIRP, PSMF1, SSR1, TEFM, PCNT, MRPL17, CEP85, ZC3H10, GADD45GIP1, ZFAND5, CNOT2, C3orf38, ARHGAP1, SEPSECS, MRPS6, EPOP, LRP8, TEN1, MRPL47, ZFX, GOLGA8R, CAD, NASP, WASHC3,
ARHGAP29, EGFR, DNAJC2, SPRING1, THRAP3, NUDT16L1, TADA2A, PTBP1, GALE, FAM50A, NUP58, RIF1, MRPL16, GTSE1, UNC50, SHOC2, DOLK, HCCS, SMURF1, PAK2, WASHC5, TROAP, CNEP1R1, TSEN34, MEN1,
KMT2B, ITGB1, POLR3D, COX6B1, ERBB3, ATP5PO, MRPL22, SDHAF2, PBRM1, HUS1, KRABD5, TKT, OR1D5, TOR2A, LAMTOR4, VPS39, BRI3, NARS2, VPS4A, ATP5PF, CHKA, VPS26A, MYRF, MSL1, HTT,
KMT5B, PMM2, COG7, LCE3A, PUM1, TADA3, GLRX3, RBM10, SP2, E2F3, NSMCE1, TM9SF2, ESRRA, FUBP1, ILK, SAMD4B, SVBP, XRCC2, ARHGEF5, LEMD3, ZFP36L2, SMS, NSMCE2, UFC1, NDUFA13,
CYB5B, AP3D1, DNAJC19, PRRC2A, MED16, ARHGAP11A, RHBDF1, EXOC8, VPS16, MED15, TNPO1, EXOC2, ZRANB2, DRAP1, RPRD1B, SAMD4A, CBFB, KHDRBS1, UGCG, VPS52, OR6C6, OGA, PTK2, ZBTB12, LRRC37A2,
WWTR1, NME2, FAF2, RTTN, TAX1BP3, ZNF281, SPG21, EAF1, ACSL3, CTDNEP1, MTHFD1, UXS1, MTRF1L, PRPF39, H2BC3, MBNL1, RHPN1, IMPDH2, GLMN, ZNF217, COX10, EFR3A, SLC2A1, RPIA, BAP1,
MUC20, NKAPD1, H3-3B, IPPK, RAC3, USP34, NAA35, SPTSSA, TMX2, C9orf78, COA6, MYBL2, RNF40, TEDC1, NFIB, HIF1AN, AMBRA1, KMT2A, MRPS30, NFKBIZ, SLC31A1, TMEM208, RPP25L, POLG2, KAT6A,
ATIC, FGFR1OP2, UBALD2, ZNF511, SFTA2, TAF1D, HSF1, SOWAHC, BIRC6, SLMAP, MARK2, ARID2, NMNAT1, MPI, YME1L1, RRAGA, TIMM8A, UBE2S, ARHGEF7, GFM1, NR2C2AP, GART, AUP1, FAAP20, KCTD10,
EPC2, NAMPT, PDCD6IP, RAB1A, IKBKG, COQ2, MEAF6, CCDC12, MRPS25, HSPA13, CCNE1, B3GNT2, FOXK1, GPATCH8, MRPL28, MRPS7, VEZT, DUXA, PDCL, WDR59, ERBB2, TBC1D10B, MED25, SREBF1, PPCS,
HEMK2, LUC7L2, TRUB2, FIS1, YAP1, UBR5, FPGS, GLS, COG4, ORC3, LARS2, ENO1, FH, UFM1, CMC1, SPEN, KIF15, POT1, TLN1, TCERG1, SLC35A1, KMT2D, SLC25A38, RABL2A, CASC3,
RAB10, UBA5, MRPL11, NACA2, ZNF143, LIN54, CDC25B, OST4, WDR26, PPCDC, PPP6R3, KLF5, RNF168, CHD8, VEZF1, UBA6, ZNF417, SLC35B2, EMC1, MRPL12, ASH1L, COASY, DPY30, SPOP, NSMCE4A,
ATXN10, SOX9, PPP4R3A, TRAF3, DOT1L, ATP23, MRPL54, OTUD5, MMGT1, MRPL23, HECTD1, AARS2, MEIOC, ADAT3, RELA, TSLIG3B, KATNB1, RNF31, UBE2A, MESD, GOLGA6L6, TADA1, RFK, WAPL, POLG,
ABRAXAS1, SPECC1L, CSNK2A1, F11R, TP53BP2, TUFM, RABIF, REV3L, MAPKAP1, MRPS28, NFKB2, LIF, CYC1, PKN2, MGAT1, PGM3, MIMS1, DROSHA, PPP1R12C, UMPS, SLC7A1, TRIR, ANKRD52, UBE2H, IPMK,
FTCD, UAP1, RGPD4, TWNK, H3-4, BTAF1, COX4I1, EEF1E1, FKBP1A, DDX28, DIDO1, ASF1A, TRMT1, CTNNA1, LMNA, TRAF2, MMACHC, RSRC2, ANKRD49, CXXC1, UNC45A, MAPK1, IST1, MLX, TOX4,
TBC1D10A, TFG, TEAD1, GNPNAT1, BRD7, UBE2V1, KAT2A, ADAT2, UQCRQ, LHX1, YTHDF2, LAMTOR1, GOLGA6B, JUN, FARS2, TMCO6, PTCD1, PSTK, PPM1F, TADA2B, RAB7A, KIF2C, MED10, THAP5, CTNND1,
MIPEP, MIB1, FLCN, TDP2, KIDINS220, DIAPH3, PDLIM7, METTL1, COX11, FBXL18, NCOR2, NOSIP, MCMBP, COQ5, TRMT6, INTS15, DAXX, CHTF8, SLC7A5, CMAS, CRK, TM2D2, VKORC1L1, MPRIP, DCTN1,
TIPARP, CUL2, CD2BP2, MRPS9, SUZ12, RHOA, EMC2, CCDC22, MRE11, CCDC106, NFYA, HSD17B10, PDSS1, PRKRIP1, MED7, PEX1, MAPRE1, DLG5, KIF14, AIFM1, COX6C, PFAS, TIPRL, HOXD13, PABIR1,
UTP14A, HSPA14, MIOS, TMEM41B, SHLD2, WDR4, CA5A, LYSET, COA5, TMEM127, TAF6L, EEFSEC, ADSS2, TUBE1, YEATS2, PRORP, WDR73, ARID4B, UQCRB, VPS4B, MRPS26, TAFAZZIN, XAGE3, DHX30, CEPT1,
CSH2, UGP2, TBL1XR1, RRP36, DICER1, RICTOR, QRSL1, PEX6, ELF2, PTGES3, SNRNP48, MPHOSPH6, COX5B, KRTAP10-9, KRAS, RANBP3, DCPS, PARD6B, MAP3K7, PARD3, IDH3A, SLC3A2, RBM15, NUPR2, SEPHS2,
CSK, TUBD1, ZFP36L1, BMPR2, MRPL48, PIK3CA, CASZ1, KEAP1, KNTC1, LAGE3, KIF18B, RMI2, BLM, SP3, UFL1, KRTAP9-6, MAEA, MRPS15, KRTAP5-3, ICE2, PXN, VCL, ARPC2, JUNB, SCRT1,
HEXIM1, NFRKB, RNASEH2A, H2AC7, TRNAU1AP, MTR, EIF5B, HNRNPA2B1, SEPTIN2, SLC4A7, NCOA5, DPM1, WARS2, DLST, GLRX5, LGALS9B, BRPF1, PDE12, KLF16, ASH2L, VPS29, TRMT61A, MED24, NCKAP1, PTTG1,
ATP5MG, ITPK1, LDB1, INTS13, SOX17, TNFRSF8, KRTAP4-3, TMEM167A, MED19, INTS10, ZNF638, MRPS27, UCHL5, STRIP1, MRPS18B, STN1, ELOF1, NDE1, NDUFV1, MRPS35, GCN1, XPR1, POTEH, C18ORF21, NCOA4,
EXOC7, PHF23, PPP6C, UBE2G2, COA7, SSR3, SPPL3, STT3A, ZZZ3, PDCL3, HK2, EMC4, PHF12, MRPL14, SETD1B, C1QTNF4, ACSL4, TAF5L, TACC3, WAC, INTS14, SLC1A5, PAX8, PRDM10, COG2,
MBTPS2, DNLZ, CFDP1, DPH6, TEAD3, RRAGC, FOSL1, CCDC93, JMJD6, ACD, AURKAIP1, FOSL2, USB1, PSMG1, SRRM2, CTC1, SLC25A26, SOCS3, DHODH, PNISR, MRPS2, SEPHS1, BCS1L
